GO term: (S)-2-hydroxy-acid oxidase activity
Species: Danio rerio
Database: Gene Ontology annotations
Description: Catalysis of the reaction: (S)-2-hydroxy-acid + O2 = 2-oxo acid + H2O2.
Identifier: GO:0003973
Parent terms: is a oxidoreductase activity, acting on the CH-OH group of donors, oxygen as acceptor
Aspect: molecular function
Evidence codes: IEA electronic annotation

Genes annotated directly (1):
- hao2 (hydroxyacid oxidase 2 (long chain)): enables, IEA
